# De Hauwere syndrome

Organism: Rattus norvegicus
Source: Rat Genome Database disease ontology annotations
Evidence codes: ISO sequence orthology

Genes annotated directly (2):
- Foxc1 (forkhead box C1): ISO from ClinVar PMID:25741868
- Pitx2 (paired-like homeodomain 2): ISO from ClinVar PMID:25741868

Identifier: DOID:9000045
Synonyms: Axenfeld-Rieger Anomaly with Partially Absent Eye Muscles, Distinctive Face, Hydrocephaly, and Skeletal Abnormalities; Iris Dysplasia with Ocular Hypertelorism, Psychomotor Retardation, and Sensorineural Deafness
Parent terms: is a sensorineural hearing loss; is a hydrocephalus; is a syndrome; is a Facies; is a Hypertelorism; is a Joint Instability; is a Muscle Hypotonia; is a Eye Abnormalities
